# magnesium ion homeostasis

Organism: Candida albicans SC5314
Source: Gene Ontology annotations
Aspect: biological process
Evidence codes: IEA electronic annotation

Any process involved in the maintenance of an internal steady state of magnesium ions within an organism or cell.

Genes annotated directly (1):
- CAALFM_C305410WA (uncharacterized protein): acts upstream of or within, IEA

Further genes annotated to more specific terms (2):
- MNR2 (putative Mg(2+) transporter)
- ALR1 (Mg(2+) transporter)

Identifier: GO:0010960
Parent terms: is a monoatomic cation homeostasis; is a inorganic ion homeostasis
Child terms with annotated genes: intracellular magnesium ion homeostasis (2)
